Organism: Caenorhabditis elegans
Source: WormEnrichr library GO Biological Process AutoRIF Predicted zscore
Set type: genes predicted for the term from their co-expression with genes already linked to it

Genes (200):
unc-2, pef-1, lin-59, M117.1, sem-4, somi-1, pkc-1, ZK265.7, clip-1, avr-14, dop-5, kin-2, nhr-19, pph-1, Y97E10C.1, mfsd-6, iff-2, pdfr-1, snt-4, dmd-7, T28D6.4, F33G12.6, abts-3, nep-21, fbxl-1,
nfki-1, C29H12.6, K05F1.6, ras-1, tom-1, rcan-1, cdka-1, lgc-39, nlg-1, T06F4.1, klu-1, Y97E10AR.1, egl-44, inx-1, zag-1, C02B10.3, unc-7, ccb-1, aat-5, pes-4, nhx-4, bam-2, F57A8.1, mvk-1, hlh-30,
tax-6, T10B10.4, ceh-18, Y43E12A.2, sup-12, ppm-2, dsh-1, tps-1, F49E2.5, nhr-88, T14B1.1, tpa-1, smp-1, C11E4.6, C17H11.6, lim-9, frm-7, gid-2, lin-18, sad-1, gbb-1, acy-1, cab-1, rsbp-1, egl-8,
C35E7.2, pqn-18, klc-2, arrd-17, spv-1, nhr-3, nep-11, miz-1, dyc-1, lec-3, R04E5.8, unc-17, nrx-1, gar-2, nep-26, F26F12.3, ist-1, saeg-1, clp-4, sup-1, unc-16, unc-18, fmil-1, fos-1, rbf-1,
daf-5, sek-1, sma-9, snt-1, magu-2, kin-29, T13H5.1, F54E4.3, hlh-11, F10E7.9, frm-3, dmd-6, unc-96, daf-16, nac-3, kin-1, egl-30, Y54G2A.26, jip-1, ptl-1, rgs-6, unc-36, jph-1, Y47A7.2, egl-19,
unc-64, asd-2, ncx-4, ctbp-1, svop-1, ipp-5, H01G02.3, ndrr-2, mpz-1, kin-36, sipa-1, nhr-1, gpb-1, rab-3, C46H11.10, apl-1, nhr-6, snf-11, cnb-1, cah-6, ZC443.3, fkh-9, F07H5.4, unc-13, rpy-1,
C34F6.10, DH11.5, gar-3, M02E1.1, unc-43, H10E21.5, vhp-1, dkf-2, trp-2, W06H8.6, pitp-1, cdk-14, mef-2, svh-5, pac-1, unc-103, hda-4, plc-1, csnk-1, unc-108, tmem-184, nanp-1, rgs-1, unc-10, F28E10.1,
ckr-2, soc-2, unc-1, dlk-1, cpna-5, unc-9, sup-37, T12A7.2, hif-1, camt-1, rfip-1, M03C11.1, nrsn-1, F28C1.3, F32B5.7, zfp-1, K09F5.6, W05H12.1, aex-3, T19C3.4, gpcp-1, unc-41, F21D12.3, nssp-70, rig-3

Gene set: positive regulation of GTPase activity (GO:0043547)
